Organism: Homo sapiens
Source: PANTHER Pathway, Enrichment Map gene sets

Genes (10):
CAD CPS1 CTPS1 CTPS2 DHODH DSCAML1 NME1 NME2 NME3 NME4

Pathway: De novo pyrimidine ribonucleotides biosythesis
Identifier: P02740
